GO term: lactase activity
Species: Sus scrofa
Database: Gene Ontology annotations
Description: Catalysis of the reaction: lactose + H2O = D-glucose + D-galactose.
Identifier: GO:0000016
Synonyms: lactose galactohydrolase activity
Parent terms: is a hydrolase activity, hydrolyzing O-glycosyl compounds
Aspect: molecular function
Evidence codes: IBA biological aspect of ancestor; IEA electronic annotation

Genes annotated directly (2):
- LOC100625807 (lactase/phlorizin hydrolase): enables, IBA
- LOC100625897 (lactase/phlorizin hydrolase): enables, IEA; IBA
